Syphilis
Homo sapiens, Harmonizome dataset DisGeNET Gene-Phenotype Associations

A primary bacterial infectious disease that is a sexually transmitted systemic disease, has_material_basis_in Treponema pallidum subsp pallidum, which is transmitted_by sexual contact, transmitted_by blood product transfusion, transmitted_by congenital method from mother to fetus or transmitted_by contact with infectious lesions. If left untreated, produces chancres, rashes, and systemic lesions in a clinical course with three stages continued over many years. (Human Disease Ontology, DOID_4166)

Link: https://www.disgenet.org/browser/0/1/0/C0039128
Set type: phenotype
Association: gene-phenotype associations curated from genetic association studies
Measurement: genetic association by data aggregation from genome-wide association and other genetic association studies

Genes (1):
POLA1
